Organism: Homo sapiens
Source: Enrichr library Enrichr Submissions TF-Gene Coocurrence
Set type: genes that most often occur with a transcription factor in gene lists submitted by users
Resource: http://amp.pharm.mssm.edu/Enrichr

Genes (299):
ABCB1, ACOT7, ADRM1, AHCY, AIMP2, ALYREF, APRT, ASNS, ATAD3A, ATP5F1D, AURKB, BANF1, BHLHE40, BIRC5, BMS1, BOP1, BRIX1, BYSL, C1QBP, CAD, CCDC86, CCNA2, CCT3, CCT5, CCT6A,
CCT7, CDC20, CDC45, CDCA8, CDK1, CDT1, CELSR1, CENPM, CHAF1B, CHTF18, CISD2, CLUH, CSE1L, CTPS1, CTU2, CYC1, DCTPP1, DDOST, DDR2, DDX18, DDX21, DDX27, DDX39A, DDX49, DDX51,
DDX54, DDX56, DHX15, DHX37, DKC1, DNMT1, DNPEP, DOHH, DTYMK, EBNA1BP2, EFTUD2, EIF2S1, EIF3B, EIF3D, EIF3G, EIF4A1, EIF4A3, EIF4EBP1, EIF4G1, EIF5A, EIF6, EMG1, EPRS1, EXOSC2, EXOSC4,
EXOSC5, FANCA, FARSA, FASN, FASTKD4, FBL, FEN1, FKBP4, FTSJ3, GAPDH, GAR1, GART, GNL3, GPATCH4, GRWD1, GTPBP4, H2AX, HEATR1, HMGA1, HNRNPAB, HOOK2, HSPA8, HSPA9, HSPBP1, HSPD1,
IARS1, IFRD2, IMP3, IMP4, IMPDH2, IPO4, IPO5, KIF22, KPNA2, KPNB1, LMNA, LMNB1, LRIG1, LRRC59, LSM7, LTV1, LYAR, MAK16, MARS1, MCM2, MCM3, MCM4, MCM5, MCM6, MCM7,
METTL1, MIF, MKI67, MLF2, MPHOSPH10, MRPL12, MRPL4, MRPL41, MRPS12, MRPS18B, MRPS7, MRTO4, MTHFD1, MTHFD2, MYBBP1A, MYBL2, MYC, NAPSA, NAT10, NCOA3, NHP2, NIP7, NLE1, NME1, NOB1,
NOC2L, NOL10, NOL11, NOL6, NOLC1, NOP14, NOP16, NOP2, NOP56, NOP58, NPM1, NPM3, NSUN2, NUBP2, NUCLEOLIN, NUDC, NUP93, ODC1, PA2G4, PAK1IP1, PARP1, PCNA, PDCD11, PES1, PFAS,
PGAM5, PHB1, PHB2, PHGDH, PITRM1, PKM, PKMYT1, PKN1, PLK1, PNO1, POLD1, POLD2, POLR1B, POLR1C, POLR1G, POLR2D, POLR2L, POPDC1, PPA1, PPAN, PPIF, PPRC1, PRMT1, PRMT5, PRNP,
PRPF19, PRPF31, PSAT1, PSMA7, PSMC4, PSMD3, PTBP1, PUS1, PUS7, PWP2, RAD51, RAN, RANBP1, RANGAP1, RBM14, RBM19, RBM28, RCC1, RCL1, RFC2, RFC5, RNF126, RPF2, RPL12, RPL18,
RPL27, RPL3, RPL35, RPL36, RPL8, RPLP0, RPLP2, RPS15, RPS16, RPS2, RPS3, RPS5, RPS9, RRM2, RRP1, RRP12, RRP15, RRP1B, RRP9, RRS1, RSL1D1, RUVBL1, RUVBL2, SF3A2, SHMT2,
SLC19A1, SLC3A2, SLC7A5, SNRPA1, SNRPB, SNRPD1, SNRPD2, SNU13, SRM, SRSF1, SRSF2, SRSF7, SSRP1, TACC3, TBL3, TCOF1, TCP1, TFRC, THOP1, TIMM10, TIMM13, TIMM50, TK1, TOMM40, TOP2A,
TRIM28, TRMT1, TRMT61A, TSR1, TUBB, TUBB4B, TUFM, UBE2C, UBE2S, UCK2, UHRF1, UTP18, UTP20, UTP4, VARS1, WDR12, WDR18, WDR36, WDR4, WDR43, WDR46, WDR74, WDR75, ZNRD2

Gene list: NOC4L
